Gene list: abnormal trabecular bone morphology
Species: Homo sapiens
Database: Harmonizome dataset HPO Gene-Disease Associations
Description: Abnormal structure or form of trabecular bone. (Human Phenotype Ontology, HP_0100671)
Link: http://compbio.charite.de/hpoweb/showterm?id=HP:0100671
Set type: phenotype
Association: gene-phenotype associations by mapping disease genes to disease phenotypes
Measurement: association by data aggregation

Genes (23):
- DKC1 (dyskerin pseudouridine synthase 1)
- NHP2 (NHP2 ribonucleoprotein)
- VDR (vitamin D receptor)
- USB1 (U6 snRNA biogenesis phosphodiesterase 1)
- SLC29A3 (solute carrier family 29 member 3)
- NOP10 (NOP10 ribonucleoprotein)
- WRAP53 (WD repeat containing antisense to TP53)
- CYP2R1 (cytochrome P450 family 2 subfamily R member 1)
- AMER1 (APC membrane recruitment protein 1)
- CLCN5 (Cl-/H+ antiporter 5)
- TERT (telomerase reverse transcriptase)
- TNFRSF11A (TNF receptor superfamily member 11a)
- TINF2 (TERF1 interacting nuclear factor 2)
- CYP27B1 (cytochrome P450 family 27 subfamily B member 1)
- TNFRSF11B (TNF receptor superfamily member 11b)
- SLC34A3 (solute carrier family 34 member 3)
- ZMPSTE24 (zinc metallopeptidase STE24)
- RTEL1 (regulator of telomere elongation helicase 1)
- TERC (telomerase RNA component)
- TRPV4 (transient receptor potential cation channel subfamily V member 4)
- CTC1 (CST telomere replication complex component 1)
- PORCN (porcupine O-acyltransferase)
- LMNA (lamin A/C)
